Organism: Homo sapiens
Source: Harmonizome dataset HMDB Metabolites of Enzymes
Set type: metabolite
Association: protein-metabolite associations by manual literature curation
Measurement: association by literature curation

Genes (34):
- APOA1 (apolipoprotein A1)
- APOA4 (apolipoprotein A4)
- APOA5 (apolipoprotein A5)
- APOB (apolipoprotein B)
- APOC3 (apolipoprotein C3)
- APOE (apolipoprotein E)
- CD36 (CD36 molecule (CD36 blood group))
- CEL (carboxyl ester lipase)
- CES1 (carboxylesterase 1)
- CETP (cholesteryl ester transfer protein)
- CPT1A (carnitine palmitoyltransferase 1A)
- CPT1B (carnitine palmitoyltransferase 1B)
- CPT2 (carnitine palmitoyltransferase 2)
- DGAT1 (diacylglycerol O-acyltransferase 1)
- DGAT2 (diacylglycerol O-acyltransferase 2)
- LIPA (lipase A, lysosomal acid type)
- LIPC (lipase C, hepatic type)
- LIPE (lipase E, hormone sensitive type)
- LIPF (lipase F, gastric type)
- LIPG (lipase G, endothelial type)
- LPL (lipoprotein lipase)
- MGLL (monoglyceride lipase)
- MOGAT1 (monoacylglycerol O-acyltransferase 1)
- MOGAT2 (monoacylglycerol O-acyltransferase 2)
- MOGAT3 (monoacylglycerol O-acyltransferase 3)
- MTTP (microsomal triglyceride transfer protein)
- P4HB (prolyl 4-hydroxylase subunit beta)
- PLB1 (phospholipase B1)
- PNLIP (pancreatic lipase)
- PNLIPRP1 (pancreatic lipase related protein 1)
- PNLIPRP2 (pancreatic lipase related protein 2 (gene/pseudogene))
- PNPLA3 (patatin like domain 3, 1-acylglycerol-3-phosphate O-acyltransferase)
- PNPLA4 (patatin like domain 4, phospholipase and triacylglycerol lipase)
- SLC27A1 (solute carrier family 27 member 1)

Gene list: TG(18:0/20:5(5Z,8Z,11Z,14Z,17Z)/18:3(9Z,12Z,15Z))
Link: http://www.hmdb.ca/metabolites/HMDB45390
